# Short rib-polydactyly syndrome, Beemer-Langer type

Organism: Homo sapiens
Source: Orphanet rare diseases and associated genes

A rare ciliopathy with major skeletal involvement characterized by short ribs and hypoplastic thorax, small iliac bones, short tubular bones with smooth metaphyseal margins, and bowed radii and ulnae. The tibiae are relatively well tubulated and longer than the fibulae. There is a high frequency of brain defects, while post-axial polydactyly is rare. Additional features may include cleft lip, absence of internal genitalia, and renal, biliary, and pancreatic cysts, among others.

Associated genes (2):
- IFT80 (intraflagellar transport 80): disease-causing germline mutation(s), PMID:30767363
- IFT122 (intraflagellar transport 122): candidate gene tested, (not yet assessed) PMID:28370949

Identifier: ORPHA:93268
Parent terms: is a Short rib-polydactyly syndrome
